Macrophage M2-Related Phagocytosis
Homo sapiens, Enrichr library Elsevier Pathway Collection

Set type: genes taking part in a curated pathway
Resource: http://www.transgene.ru/disease-pathways/

Genes (31):
BLNK CD14 CD36 CDC42 FYN GRB2 IQGAP1 ITK ITPR1 LCK LYN MAP2K1 MAP2K2 MAPK1 MAPK3 MARCKS MRC1 MSR1 PAK1 PIK3AP1 PLCG1 PRKCA PTPRC RAC1 RAF1
SOS1 SYK THBS1 TLN1 TLR2 VAV1
